Organism: Schizosaccharomyces pombe
Source: PomBase single-locus phenotype annotations

Genes whose perturbation gives this phenotype (7):
- dcn1 (neddylation protein Dcn1): dcn1delta (deletion, microscopy) PMID:28455357
- gfh1 (gamma tubulin complex GCP4 subunit Gfh1): gfh1delta (deletion, microscopy) PMID:15004232
- klp8 (kinesin-like protein Klp8): klp8+ (wild_type, Overexpression, microscopy) PMID:31276301
- mto1 (gamma tubulin complex linker Mto1): mto1delta (deletion, microscopy) PMID:15772152
- pcp1 (gamma tubulin complex linker, pericentrin/kendrin Pcp1): pcp1-AID (fusion_or_chimera, Knockdown, microscopy) PMID:37783794
- ppc89 (protein Ppc89): ppc89-AID (fusion_or_chimera, Knockdown, microscopy) PMID:37783794
- shk1 (PAK-like kinase Shk1): shk1-M460G (amino_acid_mutation, Not assayed or wild type, microscopy) PMID:19029336

Further genes annotated to more specific terms (12):
- ase1 (antiparallel microtubule cross-linking factor Ase1)
- asp1 (inositol hexakisphosphate kinase/inositol pyrophosphate synthase)
- cut7 (kinesin-5 family plus-end directed microtubule motor, bimC subfamily Cut7)
- dhc1 (dynein heavy chain, minus-end directed microtubule motor Dhc1)
- dis1 (TOG/XMAP215 microtubule plus end tracking polymerase Dis1)
- klp2 (kinesin-14 family minus-end directed microtubule motor Klp2)
- klp3 (kinesin-like protein Klp3)
- klp5 (kinesin-8 family plus-end directed microtubule motor Klp5)
- klp6 (kinesin-8 family plus-end directed microtubule motor Klp6)
- pkl1 (kinesin-14 family minus-end directed microtubule motor Pkl1)
- skp1 (SCF ubiquitin ligase complex subunit Skp1)
- tea2 (kinesin family plus-end directed microtubule motor Tea2)

Phenotype: normal rate of mitotic spindle elongation
A cellular process phenotype observed in the vegetative growth phase of the life cycle in which the rate, or speed, of mitotic spindle elongation is normal (i.e. indistinguishable from wild type).
Identifier: FYPO:0004429
Synonyms: normal mitotic spindle elongation rate; normal rate of mitotic spindle elongation during vegetative growth; normal rate of spindle elongation during mitosis
Parent terms: is a normal mitotic spindle elongation
Child terms with annotated genes: normal rate of mitotic spindle elongation during anaphase B (12); normal rate of mitotic spindle elongation during prophase (1)
